decreased pancreatic amylase secretion
Mus musculus, Mouse Genome Informatics, Mammalian Phenotype annotations of single-gene genotypes

reduction in the production and/or release of alpha-amylase, the main starch digesting enzyme component of pancreatic juice, from the acinar cells of the exocrine pancreas; pancreatic alpha-amylase is released into pancreatic ducts in its active form and acts at random locations along the starch chain to break down long-chain carbohydrates, ultimately yielding maltotriose and maltose from amylose, or maltose, glucose and limit dextrin from amylopectin

Identifier: MP:0014098
Synonyms: decreased pancreatic alpha-amylase secretion; reduced pancreatic alpha-amylase secretion
Parent terms: is a abnormal pancreatic amylase secretion

Genes whose perturbation gives this phenotype (1):
- Bhlha15 (basic helix-loop-helix family, member a15): Bhlha15<tm3(cre/ERT2)Skz>/Bhlha15<tm3(cre/ERT2)Skz> PMID:22510200
